Organism: Mus musculus
Source: Gene Ontology annotations
Aspect: biological process
Evidence codes: IMP mutant phenotype

Genes annotated directly (2):
- Rere (arginine glutamic acid dipeptide (RE) repeats): acts upstream of or within, IMP PMID:24466353
- Arcn1 (archain 1): acts upstream of or within, IMP (results in maturation of cerebellum Purkinje cell layer) PMID:20502676

GO term: cerebellar Purkinje cell layer maturation
A developmental process, independent of morphogenetic (shape) change, that is required for the cerebellar Purkinje cell layer to attain its fully functional state. The Purkinje cell layer lies just underneath the molecular layer of the cerebellar cortex. It contains the neuronal cell bodies of the Purkinje cells that are arranged side by side in a single layer. Candelabrum interneurons are vertically oriented between the Purkinje cells. Purkinje neurons are inhibitory and provide the output of the cerebellar cortex through axons that project into the white matter. Extensive dendritic trees from the Purkinje cells extend upward in a single plane into the molecular layer where they synapse with parallel fibers of granule cells.
Identifier: GO:0021691
Parent terms: is a anatomical structure maturation; part of cerebellar Purkinje cell layer development; part of cerebellar cortex maturation
